developmental and epileptic encephalopathy 70
Mus musculus, Alliance of Genome Resources disease annotations

A developmental and epileptic encephalopathy characterized by onset in the first months of life of of epileptic spasms or seizures, hypsarrhythmia on EEG, severely delayed psychomotor development with impaired or absent walking and language skills, and moderate to severe intellectual impairment that has material basis in heterozygous mutation in the PHACTR1 gene on chromosome 6p24.1.

Identifier: DOID:0112206
Synonyms: DEE70; early infantile epileptic encephalopathy 70; EIEE70; PHACTR1-related condition
Parent terms: is a early infantile epileptic encephalopathy; is a autosomal dominant disease; is a developmental and epileptic encephalopathy
Evidence codes: IEA electronic annotation

Associated genes (1):
- Phactr1 (phosphatase and actin regulator 1): implicated via orthology, IEA based on PHACTR1 (Hsa)
